Organism: Sus scrofa
Source: Gene Ontology annotations
Aspect: biological process
Evidence codes: IBA biological aspect of ancestor; IEA electronic annotation

Genes annotated directly (2):
- ENDOG (endonuclease G): involved in, IEA
- SSBP1 (single stranded DNA binding protein 1): involved in, IBA

GO term: positive regulation of mitochondrial DNA replication
Any process that increases the rate, frequency or extent of the process in which new strands of DNA are synthesized in the mitochondrion.
Identifier: GO:0090297
Parent terms: is a regulation of mitochondrial DNA replication; is a positive regulation of mitochondrial DNA metabolic process; is a positive regulation of DNA-templated DNA replication
Regulates: positively regulates mitochondrial DNA replication
